ABAT (Homo sapiens): relations recorded in curated interaction databases

ABAT interacts with ACP6 (BioGRID) [PMID 31536960]; ADSL (BioGRID) [PMID 26344197]; AKR1B1 (BioGRID) [PMID 26344197]; AKR1C2 (BioGRID) [PMID 35831314]; AKR1C3 (BioGRID) [PMID 35831314]; ALDH5A1 (HPRD) [PMID 6470007]; ALDH7A1 (BioGRID) [PMID 26344197, 35831314]; ANXA5 (BioGRID) [PMID 31536960]; APLP1 (BIND) [PMID 15383276]; ARMH1 (IntAct/BioGRID) [PMID 28514442, 33961781]; ASGR1 (IntAct/BioGRID) [PMID 28514442, 33961781]; ATOX1 (BioGRID) [PMID 35831314]; BAG3 (BioGRID) [PMID 23824909]; BARD1 (BIND) [PMID 15383276]; BRD7 (BIND) [PMID 15383276]; CBS (BioGRID) [PMID 26344197]; CFL1 (BioGRID) [PMID 26344197]; CFL2 (BioGRID) [PMID 26344197]; CLPP (BioGRID) [PMID 31056398]; CMBL (BioGRID) [PMID 35831314]; CNN2 (BioGRID) [PMID 35831314]; CRK (IntAct) [PMID 17474147]; DSTN (BioGRID) [PMID 26344197, 35831314]; ECI1 (BioGRID) [PMID 31536960]; ENO1 (BioGRID) [PMID 26344197].
ABAT interacts with EPHX1 (BioGRID) [PMID 33961781]; ESD (BioGRID) [PMID 26344197]; ETFA (BioGRID) [PMID 31536960, 35831314]; ETFB (BioGRID) [PMID 35831314]; FAH (BioGRID) [PMID 26344197]; FAHD1 (BioGRID) [PMID 26344197, 35831314]; FEZ1 (BIND) [PMID 15383276]; FKBP1A (BioGRID) [PMID 35831314]; FKBP3 (BioGRID) [PMID 31536960]; GADD45G (BIND) [PMID 15383276]; GATD3 (BioGRID) [PMID 35831314]; GDA (BioGRID) [PMID 26344197]; GIT1 (BIND) [PMID 15383276]; GLTP (BioGRID) [PMID 35831314]; GOT2 (BioGRID) [PMID 35831314]; GPI (BioGRID) [PMID 26344197]; GPM6A (BioGRID) [PMID 33961781]; GPRASP2 (BIND) [PMID 15383276]; HAP1 (BIND) [PMID 15383276]; HINT2 (BioGRID) [PMID 31536960]; HMGCS1 (BioGRID) [PMID 31536960]; HNRNPL (BioGRID) [PMID 28611215]; HSD17B14 (BioGRID) [PMID 26344197]; HSPE1 (BioGRID) [PMID 26344197]; HTT (BIND) [PMID 15383276].
ABAT interacts with IMMT (BIND) [PMID 15383276]; ING5 (BIND) [PMID 15383276]; KAT5 (BIND) [PMID 15383276]; KAT7 (BIND) [PMID 15383276]; KBTBD7 (BIND) [PMID 15383276]; KPNA2 (BIND) [PMID 15383276]; LDHA (BioGRID) [PMID 26344197]; LDHAL6B (BioGRID) [PMID 26344197]; LGR4 (BioGRID) [PMID 24639526]; LRIF1 (BIND) [PMID 15383276]; LUC7L2 (BIND) [PMID 15383276]; MAPT (IntAct/BioGRID) [PMID 35063084, 36634849]; MDH1 (BioGRID) [PMID 35831314]; MSRA (BioGRID) [PMID 35831314]; NANP (BioGRID) [PMID 35831314]; NUFIP1 (BioGRID) [PMID 33961781]; PDCD6IP (BioGRID) [PMID 26344197]; PDXK (BioGRID) [PMID 26344197]; PEBP1 (BioGRID) [PMID 35831314]; PGD (BioGRID) [PMID 31536960]; PGM1 (BioGRID) [PMID 26344197]; PGM2 (BioGRID) [PMID 26344197, 35831314]; PRKN (BioGRID) [PMID 35256949]; PRPF8 (BioGRID) [PMID 26344197]; PTGR1 (BioGRID) [PMID 35831314].
ABAT interacts with PYURF (BioGRID) [PMID 31536960]; QDPR (BioGRID) [PMID 26344197]; RAD23B (BioGRID) [PMID 26344197]; SEC22C (IntAct/BioGRID) [PMID 26186194, 28514442, 33961781]; SELENBP1 (BioGRID) [PMID 35831314]; SERINC1 (BioGRID) [PMID 33961781]; SMAD9 (BIND) [PMID 15231748]; SNCA (BioGRID) [PMID 36634849]; SOD2 (BioGRID) [PMID 26344197, 35831314]; SORD (BioGRID) [PMID 26344197]; SYBU (BioGRID) [PMID 33961781]; TIGAR (BioGRID) [PMID 35831314]; TRIM67 (BioGRID) [PMID 36215168]; TST (BioGRID) [PMID 35831314]; VIM (BIND) [PMID 15383276]; ZRANB1 (BioGRID) [PMID 35944360]; ZSCAN29 (IntAct/BioGRID) [PMID 28514442, 33961781].